Disease: arteriosclerosis obliterans
Species: Mus musculus
Database: Rat Genome Database disease ontology annotations
Description: Common occlusive arterial disease which is caused by ATHEROSCLEROSIS. It is characterized by lesions in the innermost layer (ARTERIAL INTIMA) of arteries including the AORTA and its branches to the extremities. Risk factors include smoking, HYPERLIPIDEMIA, and HYPERTENSION.
Identifier: DOID:5160
Parent terms: is a arteriosclerosis
Evidence codes: IGI genetic interaction; ISO sequence orthology

Genes annotated directly (2):
- H19 (H19, imprinted maternally expressed transcript): IGI PMID:31173326; ISO PMID:31173326
- Thpo (thrombopoietin): ISO PMID:10822072
